Organism: Homo sapiens
Source: ChEA3 tissue library, endocrine glands
Content: genes co-expressed with the factor in samples of this tissue

Co-expressed genes (300):
DACT3 RP11-2I17.1 KIR3DX1 ZNF70 DCD TCAF2 KLF2P4 USP27X CDIN1 RP11-291L19.1 SLC60A2P1 WDR31 CACNG8 PDE3B RPS3AP46 DGCR5 ABHD18 RP11-93O17.2 ZNF90P3 FAM184B SCN2B AP006285.1 AP006285.2 RHOXF2B ARID3A
ZNF85 FANCD2 NKX3-1 BMPR1B ZNF333 MS4A2 CCNI2 F2RL3 CD226 GABRA3 KCNJ3 RPS6P20 LRRC36 CTD-2206N4.4 SMPD3 ZKSCAN3 DAAM1 RPGRIP1L MYO15A ZNF716 RHBG COMMD1 ZNF561 DISP2 CCDC170
HNRNPA1P3 OLAH SIX3 RPL21P18 ZNF785 HS3ST1 RPL7AP14 ZNF266 CFAP68 ELMOD1 KCNK6 CACNA1A MTHFD2P1 CLCN2 CNOT2 SCIN AGBL3 SLC24A4 MED19 PCDHB1 RP4-775C13.1 LRTM1 PDCD6IPP2 AASS TTC7B
SOX11 PLEKHA3 RASGRP3 NOVA1 LCMT2 TP53AIP1 SMYD4 PPP3CA MTO1 ZNG1E TIMM50 ZNF788P SKA1 RP11-483G21.3 RASGRP4 SCLY RPGRIP1 BPIFB1 C14orf39 RP11-713H12.1 PTPN2 RP3-499B10.3 SFXN5 HOATZ MIXL1
AC009967.3 TBP POMP DPP6 ZNF558 GTF2IP13 CEP44 KRT26 MTFMT VIPR2 GPLD1 KCNJ6 PKD1L2 SRPK3 MTCO1P11 RP11-113I24.1 C16orf54 CEACAM5 MIOX SNRPB FAM124A ALG9 EFCAB11 TRAPPC4 CTB-50L17.14
SENP5 C11orf98 RP11-613M5.2 RP11-286N22.8 AKR1B10 TBR1 LSM6 UBE2Q2P1 CSMD1 USP6NL KLLN RP11-452N17.1 TREX1 ADRA1A CAPN12 RP11-1348G14.1 AC022210.2 KARS1P3 MRPS23 SNRPG AMER2 CICP27 USP8 AC012454.4 RRN3P3
SLC36A2 PPM1K PNPLA1 ASMT AC090498.1 MTND2P31 RP11-730A19.5 CCDC15 DCUN1D3 ATRIP KBTBD2 ANKRD44 NMD3 OR4L1 GP5 AC006499.6 TMEM266 SERPINB13 CDKL4 UGT1A4 RP5-1121H13.1 RPS6KA6 PTGR3 CYP4F30P RPS14P8
LDLRAD2 KIRREL2 THEMIS ATP5F1EP2 CRB1 RP11-302B13.5 HINFP COX7B TFAP4 GPM6A MSR1 ST18 CCNDBP1 RP11-179A10.2 ZNF302 ABCC6 CARMIL1 ZNF280B SPATA4 ZNF362 CHAD GART RPS6KA5 PCDHGA6 RP11-628J14.1
SNRPD1 PPIL4 ZNF699 NEUROD2 NXNL2 RND1 CLDN11 SLC35A3 HEPACAM PARD6B TMEM105 KLHDC1 SLC6A14 AL645728.1 XPNPEP3 RP11-407P2.1 RP11-577H5.5 MORC2 SLITRK2 NAT16 MAST3 NEK10 C3orf70 PMP2 EML6
CRX CNR2 PPM1N PHACTR1 B3GNT7 ME2 SCYL3 CTD-3088G3.8 RBFOX3 THAP6 NCDN EIF2S2 CPB1 RP11-343C2.9 NEUROD1 ANKDD1A B3GALT1 AC006509.7 DNMT3A PLCXD1 SEC61G CASK LRRC37A LINC02210 ZNF688
TMEM91 DOCK7 GPR161 LPAR4 SENP2 ZC3HAV1 MIX23 SEZ6 YWHAQP5 NDUFV3 NCALD AAMDC SHH HMGN2P46 MARVELD3 NIBAN3 GSTO2 BNIPL TMEM106A GRM1 COX7A2 RP11-624J6.2 RIPPLY3 RPSAP48 PTAFR
LRRC69 PDGFA RHD PGBD4 RP5-1063M23.3 CACNB2 ADD2 ZNF835 CCDC163 SLITRK5 MX2 BPNT1 BEST1 CDH17 FCHO1 NBR2 CHRNB4 TNFSF13B AL513523.1 AL513523.2 AC016712.1 TBX4 AC005154.7 TDRD12 ZNF3

Transcription factor: KIN (Kin17 DNA and RNA binding protein)
